# blackwater fever

Organism: Homo sapiens
Source: Harmonizome dataset DISEASES Text-mining Gene-Disease Association Evidence Scores
Set type: disease
Association: gene-disease associations from automated text-mining of biomedical literature
Measurement: association by text-mining

A malaria that presents as a rare febrile complication of repeated malarial attacks characterized by intravascular haemolysis, haemoglobinuria and kidney failure, resulting from destruction of red blood cells caused by heavy parasitization with Plasmodium falciparum or Plasmodium vivax. (Human Disease Ontology, DOID_14068)

Genes (7):
G6PD, KIF5B, HPX, HP, HPR, PPIG, CDKN2A
